Disease: Diaphyseal sclerosis
Species: Homo sapiens
Database: DisGeNET, all sources
UMLS: C4551853
Class: Finding

Score 0.1 to 0.3 (6):
CA2, GNAS, TGFB1, TNFSF11, STX16, SOST
